protein transport
Homo sapiens, Harmonizome dataset GO Biological Process Annotations 2023

The directed movement of proteins into, out of or within a cell, or between cells, by means of some agent such as a transporter or pore. (Gene Ontology, GO_0015031)

Link: http://amigo.geneontology.org/amigo/term/GO_0015031
Set type: biological process
Association: gene-biological process associations from curated gene annotations
Measurement: association by literature curation

Genes (314):
ARF5, REP15, DENND10P1, PHIP, LRP2, PDCD6, OLFM2, TIMM23, RD3, COPB2, VPS26A, ARFIP2, VPS35, COPG1, TFRC, GGA1, SNX4, STX1A, RAB28, NEURL1B, RAB6D, CMTM6, STX17, ARF6, STX16,
STX6, EIF2D, STX12, VPS26C, RAB18, GOLGA7, ARF1, KIF3B, LAPTM5, VMP1, IFT27, RAB6A, SNX31, RAB31, HIKESHI, SCAMP4, PREB, TVP23B, AP2A1, RAB24, BBS1, TMED7, GGA2, TMED10, TIMM17B,
MEN1, RAMP2, RAB3B, VPS33B, AFM, MIA3, CHMP1B, ARL5C, DNM2, SCFD2, SEC23IP, SEC31A, ABCA12, HERC2, STX10, RAMP1, SCAMP1, ARL6, MYO6, NAPG, SNX13, USO1, STX11, FGG, LAMP2,
SAR1B, PPT1, SCG5, ROMO1, CD3G, HDAC6, NAPA, LRP1, RAB8A, APOE, ARRDC5, RABL2A, ARFIP1, MIA2, STXBP2, IFT22, ARL1, TXNIP, VPS33A, VLDLR, GPIHBP1, KIF3A, SPTBN1, VPS29, PRKCB,
PPY, RAB5C, COPG2, C17orf75, ARFRP1, RABL2B, STX1B, VPS45, DNAJC27, SEC31B, STXBP1, AP4M1, SCFD1, RAB7A, STXBP3, ZDHHC17, ARRDC3, GGA3, OPTN, GRPEL2, SYNDIG1, RAMP3, TANGO6, RAB3D, CLU,
TOM1, RAB13, GOLGA4, ABCG1, TRIM23, SYNRG, ARHGAP1, RAB29, GRPEL1, GSDMD, ARL4D, RAB32, ARF4, MCOLN1, SURF4, STX2, AP3B1, STX3, CD36, CTAGE4, TANGO2, CTAGE9, STX5, PPARG, RAB1A,
LRSAM1, CTAGE15, SCAMP5, CD74, NPM1, TMED6, SNX8, RCAN3, RAB5B, SYS1, ARL17A, CHMP2A, NDC1, NGFR, MACF1, VAMP5, SEL1L, ARCN1, LTBP2, RAB20, PICK1, TMED2, CHMP2B, ARHGEF2, RILP,
BBS2, MYH9, ARRDC4, SEC13, TMED4, TVP23C, SEPTIN9, RAB14, WLS, RAB11B, GOLPH3, RAB23, RAB21, TFR2, SVBP, TMED9, FAM91A1, HSP90B1, SNX18, SLU7, RIC1, ARF3, ARL11, SNX1, RAB38,
UNC119, RAB6C, UNC119B, CTSA, PREPL, ARFGAP3, TVP23A, GOLPH3L, COPZ2, DNAJC19, PDIA4, RAB3C, RAB12, SNX27, STX4, RAB3GAP2, ACD, SLC10A7, BLZF1, PHAF1, STX7, RUFY1, COG7, TLK1, TMED5,
CTAGE1, TIMM21, CTAGE8, TIMM50, APOB, HSPA9, KRT18, LRP1B, SCAMP3, RAB35, ARL4A, SNX33, VIPAS39, RAB17, IL10RA, MON1A, ARL5A, TSNARE1, AP3D1, RPGR, MTTP, RAB22A, RAB5A, ARL5B, STX8,
LOC107984156, CANX, RABL3, SNX17, CTAGE6, ABCD1, ANK3, RAB6B, PAM16, STX19, CLTC, CTTN, DENND10, COPA, SNX6, RAB10, CALCRL, LMAN2L, ARL14, RAB3A, VAMP2, TBC1D13, ARRDC1, RAB1B, ERP29,
ASPSCR1, RAB26, ARL4C, CENPF, RAB34, CHMP1A, TMED1, DNAJC15, ARRDC2, SIL1, NSF, TIMM44, LMTK2, SNX7, ZG16, EHD1, ABCA1, NECAB3, CHMP3, STEAP3, SNX15, COPZ1, TIMM17A, RAB43, GCC2,
ARL6IP5, SCAMP2, KIF13A, SNX9, SAR1A, PRF1, RAB19, CEP290, TMED3, VPS26B, YWHAH, TMEM167A, UNC93B1, RAB8B
